Organism: Canis lupus familiaris
Source: Gene Ontology annotations
Aspect: molecular function
Evidence codes: IBA biological aspect of ancestor; IEA electronic annotation

Genes annotated directly (1):
- PGP (phosphoglycolate phosphatase): enables, IBA; IEA

GO term: sn-glycerol 3-phosphatase activity
Catalysis of the reaction: H2O + sn-glycerol 3-phosphate = glycerol + phosphate.
Identifier: GO:0043136
Parent terms: is a phosphatase activity
